Organism: Homo sapiens
Source: Harmonizome dataset GO Biological Process Annotations 2023
Set type: biological process
Association: gene-biological process associations from curated gene annotations
Measurement: association by literature curation

Genes (14):
CAV1, CES1, CYP7A1, FGFR4, INS, NCOR2, NR1H4, PANK2, PDK2, PDK4, PPARA, PRKAG2, SIRT1, SIRT5

Set: regulation of cellular ketone metabolic process
Any process that modulates the chemical reactions and pathways involving any of a class of organic compounds that contain the carbonyl group, CO, and in which the carbonyl group is bonded only to carbon atoms. The general formula for a ketone is RCOR, where R and R are alkyl or aryl groups. (Gene Ontology, GO_0010565)
Link: http://amigo.geneontology.org/amigo/term/GO_0010565
